Organism: Homo sapiens
Source: GTRD 20.06 (part 15 of 17)
Method: at least one ChIP-seq meta-cluster of the factor in the promoter, -1000 to +100 bp from the transcription start site

Bound genes, continued:
RN7SL809P, RN7SL811P, RN7SL813P, RN7SL815P, RN7SL81P, RN7SL820P, RN7SL826P, RN7SL828P, RN7SL832P, RN7SL834P, RN7SL835P, RN7SL837P, RN7SL838P, RN7SL843P, RN7SL845P, RN7SL846P, RN7SL850P, RN7SL861P, RN7SL862P, RN7SL865P, RN7SL87P, RN7SL88P, RN7SL98P, RNA5-8SP2, RNA5-8SP5,
RNA5S11, RNA5S12, RNA5S17, RNA5S6, RNA5S9, RNA5SP101, RNA5SP104, RNA5SP106, RNA5SP108, RNA5SP113, RNA5SP115, RNA5SP119, RNA5SP124, RNA5SP125, RNA5SP127, RNA5SP131, RNA5SP136, RNA5SP137, RNA5SP138, RNA5SP139, RNA5SP140, RNA5SP141, RNA5SP143, RNA5SP145, RNA5SP146,
RNA5SP148, RNA5SP149, RNA5SP150, RNA5SP151, RNA5SP152, RNA5SP154, RNA5SP155, RNA5SP156, RNA5SP158, RNA5SP159, RNA5SP160, RNA5SP164, RNA5SP165, RNA5SP168, RNA5SP171, RNA5SP173, RNA5SP174, RNA5SP175, RNA5SP176, RNA5SP177, RNA5SP179, RNA5SP18, RNA5SP185, RNA5SP187, RNA5SP19,
RNA5SP190, RNA5SP192, RNA5SP194, RNA5SP195, RNA5SP199, RNA5SP20, RNA5SP200, RNA5SP202, RNA5SP204, RNA5SP205, RNA5SP206, RNA5SP207, RNA5SP209, RNA5SP21, RNA5SP212, RNA5SP215, RNA5SP218, RNA5SP219, RNA5SP22, RNA5SP220, RNA5SP221, RNA5SP222, RNA5SP223, RNA5SP224, RNA5SP225,
RNA5SP230, RNA5SP231, RNA5SP233, RNA5SP234, RNA5SP235, RNA5SP237, RNA5SP239, RNA5SP240, RNA5SP241, RNA5SP242, RNA5SP243, RNA5SP244, RNA5SP245, RNA5SP246, RNA5SP247, RNA5SP248, RNA5SP249, RNA5SP250, RNA5SP252, RNA5SP255, RNA5SP259, RNA5SP260, RNA5SP265, RNA5SP267, RNA5SP268,
RNA5SP269, RNA5SP27, RNA5SP270, RNA5SP273, RNA5SP274, RNA5SP275, RNA5SP276, RNA5SP277, RNA5SP278, RNA5SP280, RNA5SP281, RNA5SP283, RNA5SP284, RNA5SP287, RNA5SP288, RNA5SP29, RNA5SP290, RNA5SP291, RNA5SP292, RNA5SP293, RNA5SP294, RNA5SP296, RNA5SP298, RNA5SP304, RNA5SP305,
RNA5SP306, RNA5SP307, RNA5SP309, RNA5SP311, RNA5SP318, RNA5SP319, RNA5SP320, RNA5SP321, RNA5SP323, RNA5SP324, RNA5SP327, RNA5SP328, RNA5SP33, RNA5SP330, RNA5SP333, RNA5SP334, RNA5SP335, RNA5SP336, RNA5SP339, RNA5SP340, RNA5SP344, RNA5SP345, RNA5SP347, RNA5SP349, RNA5SP350,
RNA5SP351, RNA5SP352, RNA5SP353, RNA5SP354, RNA5SP357, RNA5SP358, RNA5SP359, RNA5SP36, RNA5SP360, RNA5SP361, RNA5SP362, RNA5SP364, RNA5SP368, RNA5SP371, RNA5SP372, RNA5SP373, RNA5SP374, RNA5SP377, RNA5SP379, RNA5SP384, RNA5SP385, RNA5SP387, RNA5SP39, RNA5SP390, RNA5SP393,
RNA5SP394, RNA5SP395, RNA5SP397, RNA5SP399, RNA5SP40, RNA5SP402, RNA5SP403, RNA5SP404, RNA5SP406, RNA5SP407, RNA5SP408, RNA5SP409, RNA5SP415, RNA5SP418, RNA5SP419, RNA5SP420, RNA5SP421, RNA5SP422, RNA5SP423, RNA5SP425, RNA5SP426, RNA5SP427, RNA5SP429, RNA5SP43, RNA5SP430,
RNA5SP432, RNA5SP434, RNA5SP436, RNA5SP44, RNA5SP440, RNA5SP442, RNA5SP443, RNA5SP444, RNA5SP446, RNA5SP447, RNA5SP448, RNA5SP45, RNA5SP450, RNA5SP452, RNA5SP454, RNA5SP455, RNA5SP456, RNA5SP458, RNA5SP460, RNA5SP461, RNA5SP462, RNA5SP463, RNA5SP466, RNA5SP467, RNA5SP468,
RNA5SP47, RNA5SP471, RNA5SP474, RNA5SP476, RNA5SP477, RNA5SP478, RNA5SP481, RNA5SP482, RNA5SP484, RNA5SP486, RNA5SP488, RNA5SP49, RNA5SP490, RNA5SP491, RNA5SP492, RNA5SP493, RNA5SP494, RNA5SP496, RNA5SP498, RNA5SP504, RNA5SP507, RNA5SP509, RNA5SP51, RNA5SP512, RNA5SP513,
RNA5SP516, RNA5SP527, RNA5SP528, RNA5SP53, RNA5SP530, RNA5SP531, RNA5SP532, RNA5SP535, RNA5SP60, RNA5SP62, RNA5SP66, RNA5SP67, RNA5SP71, RNA5SP73, RNA5SP74, RNA5SP75, RNA5SP76, RNA5SP77, RNA5SP78, RNA5SP82, RNA5SP84, RNA5SP85, RNA5SP86, RNA5SP87, RNA5SP88,
RNA5SP89, RNA5SP90, RNA5SP91, RNA5SP95, RNA5SP97, RNASE1, RNASE10, RNASE11, RNASE11-AS1, RNASE12, RNASE13, RNASE2, RNASE3, RNASE4, RNASE7, RNASE9, RNASEH1, RNASEH1-DT, RNASEH1P1, RNASEH1P2, RNASEH2A, RNASEH2B, RNASEH2C, RNASEK, RNASEK-C17orf49,
RNASEL, RNASET2, RND1, RND2, RND3, RNF10, RNF103, RNF103-CHMP3, RNF11, RNF111, RNF112, RNF113A, RNF113B, RNF114, RNF115, RNF121, RNF122, RNF123, RNF125, RNF126, RNF126P1, RNF128, RNF13, RNF130, RNF133,
RNF135, RNF138, RNF138P2, RNF139, RNF139-DT, RNF14, RNF141, RNF144A, RNF144B, RNF145, RNF146, RNF149, RNF14P3, RNF150, RNF152, RNF157, RNF157-AS1, RNF166, RNF167, RNF168, RNF169, RNF17, RNF170, RNF175, RNF180,
RNF181, RNF182, RNF183, RNF185, RNF186, RNF186-AS1, RNF187, RNF19A, RNF19B, RNF2, RNF20, RNF207, RNF208, RNF212, RNF212-DT, RNF212B, RNF213, RNF213-AS1, RNF214, RNF215, RNF216, RNF216-IT1, RNF216P1, RNF217, RNF217-AS1,
RNF220, RNF222, RNF223, RNF224, RNF225, RNF227, RNF24, RNF25, RNF26, RNF31, RNF32, RNF32-AS1, RNF32-DT, RNF34, RNF38, RNF39, RNF4, RNF40, RNF41, RNF43, RNF44, RNF5, RNF6, RNF7, RNF8,
RNFT1, RNFT1-DT, RNFT2, RNGTT, RNGTTP1, RNH1, RNLS, RNMT, RNPC3, RNPC3-DT, RNPEP, RNPEPL1, RNPS1, RNU1-1, RNU1-103P, RNU1-108P, RNU1-109P, RNU1-114P, RNU1-115P, RNU1-119P, RNU1-123P, RNU1-129P, RNU1-132P, RNU1-133P, RNU1-134P,
RNU1-136P, RNU1-140P, RNU1-142P, RNU1-149P, RNU1-14P, RNU1-151P, RNU1-153P, RNU1-154P, RNU1-155P, RNU1-17P, RNU1-18P, RNU1-19P, RNU1-2, RNU1-20P, RNU1-23P, RNU1-31P, RNU1-32P, RNU1-33P, RNU1-34P, RNU1-35P, RNU1-38P, RNU1-42P, RNU1-44P, RNU1-46P, RNU1-52P,
RNU1-54P, RNU1-55P, RNU1-5P, RNU1-62P, RNU1-64P, RNU1-68P, RNU1-6P, RNU1-70P, RNU1-73P, RNU1-74P, RNU1-75P, RNU1-78P, RNU1-83P, RNU1-84P, RNU1-8P, RNU1-96P, RNU105B, RNU105C, RNU11, RNU11-2P, RNU11-5P, RNU12, RNU2-10P, RNU2-11P, RNU2-12P,
RNU2-15P, RNU2-17P, RNU2-18P, RNU2-19P, RNU2-2, RNU2-20P, RNU2-24P, RNU2-27P, RNU2-30P, RNU2-32P, RNU2-33P, RNU2-34P, RNU2-35P, RNU2-36P, RNU2-37P, RNU2-39P, RNU2-42P, RNU2-45P, RNU2-46P, RNU2-4P, RNU2-51P, RNU2-53P, RNU2-54P, RNU2-56P, RNU2-58P,
RNU2-5P, RNU2-60P, RNU2-61P, RNU2-63P, RNU2-64P, RNU2-65P, RNU2-68P, RNU2-69P, RNU2-6P, RNU2-70P, RNU2-71P, RNU2-72P, RNU2-8P, RNU4-1, RNU4-12P, RNU4-13P, RNU4-14P, RNU4-15P, RNU4-16P, RNU4-18P, RNU4-2, RNU4-20P, RNU4-21P, RNU4-24P, RNU4-26P,
RNU4-27P, RNU4-29P, RNU4-30P, RNU4-32P, RNU4-33P, RNU4-35P, RNU4-38P, RNU4-39P, RNU4-40P, RNU4-41P, RNU4-44P, RNU4-46P, RNU4-47P, RNU4-48P, RNU4-49P, RNU4-50P, RNU4-51P, RNU4-52P, RNU4-53P, RNU4-54P, RNU4-60P, RNU4-61P, RNU4-62P, RNU4-63P, RNU4-67P,
RNU4-71P, RNU4-72P, RNU4-73P, RNU4-74P, RNU4-75P, RNU4-77P, RNU4-78P, RNU4-79P, RNU4-83P, RNU4-84P, RNU4-86P, RNU4-87P, RNU4-88P, RNU4-90P, RNU4-91P, RNU4-9P, RNU4ATAC, RNU4ATAC11P, RNU4ATAC14P, RNU4ATAC15P, RNU4ATAC16P, RNU4ATAC17P, RNU4ATAC18P, RNU4ATAC4P, RNU4ATAC6P,
RNU4ATAC9P, RNU5A-1, RNU5A-2P, RNU5A-5P, RNU5A-8P, RNU5B-1, RNU5B-4P, RNU5D-1, RNU5E-1, RNU5E-10P, RNU5E-3P, RNU5E-4P, RNU5E-6P, RNU5E-7P, RNU5E-8P, RNU5E-9P, RNU5F-1, RNU5F-2P, RNU5F-4P, RNU5F-8P, RNU6-1, RNU6-1003P, RNU6-1005P, RNU6-1006P, RNU6-1007P,
RNU6-1008P, RNU6-1009P, RNU6-1011P, RNU6-1012P, RNU6-1013P, RNU6-1014P, RNU6-1016P, RNU6-1018P, RNU6-1019P, RNU6-101P, RNU6-1020P, RNU6-1022P, RNU6-1023P, RNU6-1025P, RNU6-1027P, RNU6-1028P, RNU6-1029P, RNU6-102P, RNU6-1031P, RNU6-1032P, RNU6-1034P, RNU6-1036P, RNU6-1038P, RNU6-1039P, RNU6-103P,
RNU6-1042P, RNU6-1044P, RNU6-1045P, RNU6-1047P, RNU6-1055P, RNU6-1056P, RNU6-1057P, RNU6-1059P, RNU6-1062P, RNU6-1067P, RNU6-1068P, RNU6-1069P, RNU6-1073P, RNU6-1079P, RNU6-107P, RNU6-1080P, RNU6-1081P, RNU6-1083P, RNU6-1084P, RNU6-1086P, RNU6-1089P, RNU6-108P, RNU6-1090P, RNU6-1092P, RNU6-1093P,
RNU6-1094P, RNU6-1095P, RNU6-1096P, RNU6-1102P, RNU6-1105P, RNU6-1106P, RNU6-1107P, RNU6-1108P, RNU6-1109P, RNU6-110P, RNU6-1110P, RNU6-1111P, RNU6-1113P, RNU6-1114P, RNU6-1115P, RNU6-1116P, RNU6-1117P, RNU6-1119P, RNU6-1121P, RNU6-1127P, RNU6-1128P, RNU6-1129P, RNU6-112P, RNU6-1131P, RNU6-1136P,
RNU6-1137P, RNU6-1141P, RNU6-1144P, RNU6-1145P, RNU6-1146P, RNU6-1147P, RNU6-1148P, RNU6-1150P, RNU6-1152P, RNU6-1154P, RNU6-1155P, RNU6-1158P, RNU6-1161P, RNU6-1162P, RNU6-1163P, RNU6-1164P, RNU6-1167P, RNU6-116P, RNU6-1177P, RNU6-1178P, RNU6-117P, RNU6-1180P, RNU6-1181P, RNU6-1184P, RNU6-1186P,
RNU6-1190P, RNU6-1191P, RNU6-1194P, RNU6-1195P, RNU6-1196P, RNU6-1197P, RNU6-1198P, RNU6-11P, RNU6-1204P, RNU6-1205P, RNU6-1206P, RNU6-1209P, RNU6-120P, RNU6-1211P, RNU6-1214P, RNU6-1215P, RNU6-1217P, RNU6-1219P, RNU6-121P, RNU6-1220P, RNU6-1222P, RNU6-1224P, RNU6-1225P, RNU6-1226P, RNU6-1227P,
RNU6-1228P, RNU6-122P, RNU6-1230P, RNU6-1231P, RNU6-1232P, RNU6-1233P, RNU6-1234P, RNU6-1236P, RNU6-1237P, RNU6-1238P, RNU6-123P, RNU6-1240P, RNU6-1242P, RNU6-1247P, RNU6-1249P, RNU6-1250P, RNU6-1251P, RNU6-1252P, RNU6-1256P, RNU6-1257P, RNU6-1258P, RNU6-125P, RNU6-1260P, RNU6-1261P, RNU6-1262P,
RNU6-1264P, RNU6-1265P, RNU6-1266P, RNU6-1267P, RNU6-126P, RNU6-1270P, RNU6-1272P, RNU6-1273P, RNU6-1274P, RNU6-1275P, RNU6-1276P, RNU6-1277P, RNU6-1281P, RNU6-1282P, RNU6-1287P, RNU6-1288P, RNU6-1289P, RNU6-1290P, RNU6-1291P, RNU6-1294P, RNU6-1296P, RNU6-1297P, RNU6-1299P, RNU6-12P, RNU6-1300P,
RNU6-1301P, RNU6-1303P, RNU6-1304P, RNU6-1305P, RNU6-1306P, RNU6-1308P, RNU6-1309P, RNU6-1311P, RNU6-1315P, RNU6-1318P, RNU6-1322P, RNU6-1324P, RNU6-1327P, RNU6-1328P, RNU6-1329P, RNU6-132P, RNU6-1330P, RNU6-1331P, RNU6-1334P, RNU6-1336P, RNU6-1337P, RNU6-1338P, RNU6-1340P, RNU6-136P, RNU6-137P,
RNU6-139P, RNU6-13P, RNU6-141P, RNU6-144P, RNU6-146P, RNU6-147P, RNU6-148P, RNU6-14P, RNU6-150P, RNU6-151P, RNU6-152P, RNU6-155P, RNU6-157P, RNU6-158P, RNU6-15P, RNU6-160P, RNU6-161P, RNU6-163P, RNU6-167P, RNU6-168P, RNU6-169P, RNU6-170P, RNU6-171P, RNU6-172P, RNU6-173P,
RNU6-174P, RNU6-176P, RNU6-177P, RNU6-178P, RNU6-179P, RNU6-180P, RNU6-181P, RNU6-183P, RNU6-185P, RNU6-187P, RNU6-189P, RNU6-190P, RNU6-191P, RNU6-193P, RNU6-194P, RNU6-196P, RNU6-197P, RNU6-199P, RNU6-2, RNU6-202P, RNU6-204P, RNU6-205P, RNU6-206P, RNU6-208P, RNU6-211P,
RNU6-212P, RNU6-213P, RNU6-215P, RNU6-216P, RNU6-218P, RNU6-222P, RNU6-223P, RNU6-225P, RNU6-226P, RNU6-228P, RNU6-229P, RNU6-22P, RNU6-231P, RNU6-237P, RNU6-238P, RNU6-23P, RNU6-240P, RNU6-242P, RNU6-243P, RNU6-246P, RNU6-247P, RNU6-248P, RNU6-249P, RNU6-250P, RNU6-253P,
RNU6-254P, RNU6-255P, RNU6-257P, RNU6-25P, RNU6-260P, RNU6-263P, RNU6-266P, RNU6-268P, RNU6-269P, RNU6-271P, RNU6-273P, RNU6-275P, RNU6-276P, RNU6-277P, RNU6-278P, RNU6-279P, RNU6-27P, RNU6-280P, RNU6-283P, RNU6-285P, RNU6-287P, RNU6-288P, RNU6-28P, RNU6-291P, RNU6-293P,
RNU6-296P, RNU6-301P, RNU6-304P, RNU6-306P, RNU6-307P, RNU6-308P, RNU6-310P, RNU6-312P, RNU6-314P, RNU6-315P, RNU6-316P, RNU6-317P, RNU6-319P, RNU6-31P, RNU6-322P, RNU6-323P, RNU6-324P, RNU6-327P, RNU6-328P, RNU6-329P, RNU6-32P, RNU6-333P, RNU6-334P, RNU6-335P, RNU6-337P,
RNU6-341P, RNU6-342P, RNU6-343P, RNU6-344P, RNU6-348P, RNU6-349P, RNU6-354P, RNU6-358P, RNU6-35P, RNU6-360P, RNU6-361P, RNU6-362P, RNU6-364P, RNU6-365P, RNU6-369P, RNU6-371P, RNU6-374P, RNU6-37P, RNU6-380P, RNU6-384P, RNU6-386P, RNU6-387P, RNU6-390P, RNU6-391P, RNU6-392P,
RNU6-393P, RNU6-398P, RNU6-399P, RNU6-39P, RNU6-401P, RNU6-402P, RNU6-405P, RNU6-406P, RNU6-408P, RNU6-40P, RNU6-410P, RNU6-411P, RNU6-412P, RNU6-415P, RNU6-416P, RNU6-418P, RNU6-41P, RNU6-422P, RNU6-425P, RNU6-426P, RNU6-429P, RNU6-42P, RNU6-430P, RNU6-431P, RNU6-433P,
RNU6-434P, RNU6-435P, RNU6-437P, RNU6-441P, RNU6-442P, RNU6-444P, RNU6-445P, RNU6-446P, RNU6-448P, RNU6-449P, RNU6-44P, RNU6-450P, RNU6-451P, RNU6-452P, RNU6-453P, RNU6-454P, RNU6-456P, RNU6-45P, RNU6-462P, RNU6-463P, RNU6-469P, RNU6-470P, RNU6-471P, RNU6-472P, RNU6-475P,
RNU6-476P, RNU6-480P, RNU6-481P, RNU6-482P, RNU6-485P, RNU6-487P, RNU6-48P, RNU6-490P, RNU6-492P, RNU6-497P, RNU6-499P, RNU6-49P, RNU6-4P, RNU6-500P, RNU6-501P, RNU6-502P, RNU6-505P, RNU6-506P, RNU6-508P, RNU6-509P, RNU6-511P, RNU6-517P, RNU6-518P, RNU6-519P, RNU6-527P,
RNU6-529P, RNU6-531P, RNU6-532P, RNU6-535P, RNU6-536P, RNU6-539P, RNU6-53P, RNU6-541P, RNU6-542P, RNU6-544P, RNU6-545P, RNU6-547P, RNU6-549P, RNU6-551P, RNU6-553P, RNU6-554P, RNU6-555P, RNU6-558P, RNU6-559P, RNU6-560P, RNU6-562P, RNU6-563P, RNU6-564P, RNU6-565P, RNU6-566P,
RNU6-570P, RNU6-572P, RNU6-574P, RNU6-577P, RNU6-57P, RNU6-581P, RNU6-582P, RNU6-583P, RNU6-584P, RNU6-588P, RNU6-590P, RNU6-592P, RNU6-593P, RNU6-597P, RNU6-598P, RNU6-599P, RNU6-5P, RNU6-600P, RNU6-601P, RNU6-602P, RNU6-603P, RNU6-605P, RNU6-606P, RNU6-607P, RNU6-60P,
RNU6-610P, RNU6-611P, RNU6-616P, RNU6-61P, RNU6-621P, RNU6-623P, RNU6-624P, RNU6-628P, RNU6-62P, RNU6-633P, RNU6-638P, RNU6-639P, RNU6-63P, RNU6-644P, RNU6-645P, RNU6-646P, RNU6-647P, RNU6-648P, RNU6-649P, RNU6-64P, RNU6-650P, RNU6-651P, RNU6-652P, RNU6-653P, RNU6-655P,
RNU6-656P, RNU6-658P, RNU6-659P, RNU6-65P, RNU6-661P, RNU6-663P, RNU6-664P, RNU6-665P, RNU6-667P, RNU6-669P, RNU6-670P, RNU6-672P, RNU6-673P, RNU6-674P, RNU6-675P, RNU6-677P, RNU6-678P, RNU6-680P, RNU6-681P, RNU6-682P, RNU6-684P, RNU6-685P, RNU6-687P, RNU6-689P, RNU6-690P,
RNU6-693P, RNU6-694P, RNU6-697P, RNU6-7, RNU6-703P, RNU6-706P, RNU6-708P, RNU6-709P, RNU6-714P, RNU6-716P, RNU6-717P, RNU6-718P, RNU6-720P, RNU6-722P, RNU6-723P, RNU6-724P, RNU6-726P, RNU6-727P, RNU6-728P, RNU6-730P, RNU6-732P, RNU6-733P, RNU6-739P, RNU6-742P, RNU6-743P,
RNU6-744P, RNU6-745P, RNU6-748P, RNU6-751P, RNU6-752P, RNU6-755P, RNU6-757P, RNU6-759P, RNU6-75P, RNU6-762P, RNU6-765P, RNU6-766P, RNU6-767P, RNU6-769P, RNU6-770P, RNU6-772P, RNU6-774P, RNU6-775P, RNU6-776P, RNU6-778P, RNU6-77P, RNU6-781P, RNU6-782P, RNU6-784P, RNU6-786P,
RNU6-789P, RNU6-790P, RNU6-792P, RNU6-793P, RNU6-796P, RNU6-797P, RNU6-798P, RNU6-8, RNU6-800P, RNU6-801P, RNU6-803P, RNU6-805P, RNU6-806P, RNU6-807P, RNU6-808P, RNU6-810P, RNU6-812P, RNU6-813P, RNU6-815P, RNU6-821P, RNU6-823P, RNU6-826P, RNU6-827P, RNU6-828P, RNU6-82P,
RNU6-830P, RNU6-831P, RNU6-834P, RNU6-835P, RNU6-837P, RNU6-838P, RNU6-839P, RNU6-83P, RNU6-841P, RNU6-842P, RNU6-84P, RNU6-850P, RNU6-853P, RNU6-854P, RNU6-855P, RNU6-856P, RNU6-857P, RNU6-858P, RNU6-859P, RNU6-85P, RNU6-863P, RNU6-864P, RNU6-865P, RNU6-867P, RNU6-871P,
RNU6-873P, RNU6-874P, RNU6-875P, RNU6-877P, RNU6-878P, RNU6-879P, RNU6-87P, RNU6-880P, RNU6-881P, RNU6-882P, RNU6-883P, RNU6-884P, RNU6-885P, RNU6-886P, RNU6-88P, RNU6-890P, RNU6-891P, RNU6-893P, RNU6-895P, RNU6-899P, RNU6-89P, RNU6-9, RNU6-905P, RNU6-907P, RNU6-908P,
RNU6-909P, RNU6-90P, RNU6-916P, RNU6-917P, RNU6-918P, RNU6-919P, RNU6-920P, RNU6-922P, RNU6-923P, RNU6-925P, RNU6-927P, RNU6-928P, RNU6-92P, RNU6-930P, RNU6-931P, RNU6-933P, RNU6-935P, RNU6-937P, RNU6-938P, RNU6-939P, RNU6-942P, RNU6-944P, RNU6-949P, RNU6-950P, RNU6-951P,
RNU6-952P, RNU6-953P, RNU6-954P, RNU6-955P, RNU6-956P, RNU6-95P, RNU6-960P, RNU6-961P, RNU6-966P, RNU6-967P, RNU6-968P, RNU6-969P, RNU6-972P, RNU6-975P, RNU6-979P, RNU6-97P, RNU6-980P, RNU6-982P, RNU6-986P, RNU6-988P, RNU6-989P, RNU6-98P, RNU6-990P, RNU6-991P, RNU6-992P,
RNU6-993P, RNU6-996P, RNU6-997P, RNU6-998P, RNU6-999P, RNU6-99P, RNU6ATAC, RNU6ATAC11P, RNU6ATAC12P, RNU6ATAC14P, RNU6ATAC15P, RNU6ATAC18P, RNU6ATAC26P, RNU6ATAC28P, RNU6ATAC29P, RNU6ATAC30P, RNU6ATAC31P, RNU6ATAC32P, RNU6ATAC33P, RNU6ATAC34P, RNU6ATAC36P, RNU6ATAC37P, RNU6ATAC38P, RNU6ATAC39P, RNU6ATAC40P,
RNU6ATAC4P, RNU6ATAC9P, RNU7-1, RNU7-102P, RNU7-103P, RNU7-104P, RNU7-105P, RNU7-110P, RNU7-111P, RNU7-113P, RNU7-115P, RNU7-116P, RNU7-119P, RNU7-11P, RNU7-124P, RNU7-125P, RNU7-126P, RNU7-128P, RNU7-129P, RNU7-130P, RNU7-133P, RNU7-134P, RNU7-136P, RNU7-13P, RNU7-140P,
RNU7-144P, RNU7-149P, RNU7-14P, RNU7-151P, RNU7-153P, RNU7-155P, RNU7-156P, RNU7-159P, RNU7-161P, RNU7-164P, RNU7-169P, RNU7-172P, RNU7-173P, RNU7-174P, RNU7-181P, RNU7-182P, RNU7-183P, RNU7-188P, RNU7-18P, RNU7-194P, RNU7-195P, RNU7-196P, RNU7-197P, RNU7-19P, RNU7-21P,
RNU7-25P, RNU7-26P, RNU7-27P, RNU7-34P, RNU7-35P, RNU7-38P, RNU7-3P, RNU7-40P, RNU7-41P, RNU7-43P, RNU7-47P, RNU7-49P, RNU7-4P, RNU7-50P, RNU7-51P, RNU7-52P, RNU7-53P, RNU7-54P, RNU7-55P, RNU7-56P, RNU7-57P, RNU7-59P, RNU7-60P, RNU7-61P, RNU7-65P,
RNU7-67P, RNU7-70P, RNU7-71P, RNU7-73P, RNU7-74P, RNU7-75P, RNU7-77P, RNU7-79P, RNU7-80P, RNU7-81P, RNU7-84P, RNU7-88P, RNU7-8P, RNU7-92P, RNU7-96P, RNU7-97P, RNVU1-14, RNVU1-15, RNVU1-17, RNVU1-18, RNVU1-19, RNVU1-2, RNVU1-21, RNVU1-22, RNVU1-23,
RNVU1-26, RNVU1-27, RNVU1-28, RNVU1-2A, RNVU1-3, RNVU1-31, RNVU1-32, RNVU1-34, RNVU1-4, RNVU1-6, RNVU1-7, RNY1, RNY1P1, RNY1P10, RNY1P11, RNY1P12, RNY1P15, RNY1P16, RNY1P2, RNY1P3, RNY1P5, RNY1P6, RNY1P9, RNY3, RNY3P1,
RNY3P11, RNY3P12, RNY3P13, RNY3P14, RNY3P15, RNY3P16, RNY3P2, RNY3P4, RNY3P7, RNY3P9, RNY4, RNY4P10, RNY4P13, RNY4P16, RNY4P18, RNY4P19, RNY4P20, RNY4P25, RNY4P29, RNY4P3, RNY4P30, RNY4P34, RNY4P36, RNY4P6, RO60,
ROBO1, ROBO2, ROBO2P1, ROBO3, ROBO4, ROCK1, ROCK1P1, ROCK2, ROGDI, ROM1, ROMO1, ROPN1, ROPN1L, ROR1, ROR1-AS1, ROR2, RORA, RORA-AS1, RORA-AS2, RORB, RORC, ROS1, ROSSALIND, RP1, RP1L1,
RP2, RP9, RP9P, RPA1, RPA2, RPA3, RPAIN, RPAP1, RPAP2, RPAP3, RPE, RPE65, RPEL1, RPEP1, RPEP5, RPEP6, RPF1, RPF2, RPF2P1, RPF2P2, RPGR, RPGRIP1, RPGRIP1L, RPH3A, RPH3AL,
RPH3AL-AS1, RPIA, RPL10, RPL10A, RPL10AP1, RPL10AP13, RPL10AP6, RPL10AP7, RPL10AP9, RPL10L, RPL10P11, RPL10P13, RPL10P15, RPL10P17, RPL10P18, RPL10P2, RPL10P3, RPL10P4, RPL10P5, RPL10P6, RPL10P7, RPL10P8, RPL11, RPL11P1, RPL11P2,
RPL11P4, RPL11P5, RPL12, RPL12P10, RPL12P12, RPL12P23, RPL12P24, RPL12P25, RPL12P3, RPL12P37, RPL12P46, RPL12P5, RPL12P6, RPL12P8, RPL13, RPL13A, RPL13AP, RPL13AP11, RPL13AP14, RPL13AP16, RPL13AP17, RPL13AP18, RPL13AP19, RPL13AP2, RPL13AP20,
RPL13AP21, RPL13AP22, RPL13AP26, RPL13AP27, RPL13AP3, RPL13AP5, RPL13P, RPL13P10, RPL13P12, RPL13P14, RPL13P4, RPL13P5, RPL13P6, RPL14, RPL14P1, RPL14P2, RPL14P3, RPL14P4, RPL14P6, RPL15, RPL15P11, RPL15P13, RPL15P16, RPL15P17, RPL15P18,
RPL15P20, RPL15P4, RPL17, RPL17-C18orf32, RPL17P1, RPL17P13, RPL17P16, RPL17P17, RPL17P18, RPL17P19, RPL17P20, RPL17P22, RPL17P23, RPL17P26, RPL17P27, RPL17P29, RPL17P3, RPL17P30, RPL17P31, RPL17P32, RPL17P35, RPL17P36, RPL17P39, RPL17P41, RPL17P45,
RPL17P46, RPL17P48, RPL17P6, RPL17P7, RPL17P8, RPL17P9, RPL18, RPL18A, RPL18AP1, RPL18AP10, RPL18AP11, RPL18AP12, RPL18AP14, RPL18AP16, RPL18AP2, RPL18AP3, RPL18AP4, RPL18AP6, RPL18AP7, RPL18AP8, RPL18AP9, RPL18P1, RPL18P10, RPL18P11, RPL18P2,
RPL18P4, RPL18P5, RPL19, RPL19P1, RPL19P11, RPL19P13, RPL19P14, RPL19P2, RPL19P4, RPL19P5, RPL19P8, RPL19P9, RPL21, RPL21P100, RPL21P101, RPL21P106, RPL21P109, RPL21P11, RPL21P111, RPL21P112, RPL21P116, RPL21P117, RPL21P12, RPL21P120, RPL21P122,
RPL21P123, RPL21P125, RPL21P127, RPL21P129, RPL21P13, RPL21P135, RPL21P14, RPL21P18, RPL21P19, RPL21P2, RPL21P20, RPL21P21, RPL21P23, RPL21P24, RPL21P25, RPL21P26, RPL21P27, RPL21P33, RPL21P34, RPL21P35, RPL21P40, RPL21P42, RPL21P43, RPL21P45, RPL21P49,
RPL21P51, RPL21P57, RPL21P58, RPL21P59, RPL21P60, RPL21P61, RPL21P62, RPL21P65, RPL21P67, RPL21P7, RPL21P74, RPL21P75, RPL21P76, RPL21P78, RPL21P8, RPL21P81, RPL21P82, RPL21P85, RPL21P86, RPL21P88, RPL21P9, RPL21P92, RPL21P93, RPL21P94, RPL21P95,
RPL21P96, RPL21P97, RPL21P98, RPL21P99, RPL22, RPL22L1, RPL22P18, RPL22P19, RPL22P2, RPL22P20, RPL22P3, RPL22P7, RPL23, RPL23A, RPL23AP10, RPL23AP11, RPL23AP12, RPL23AP18, RPL23AP20, RPL23AP21, RPL23AP23, RPL23AP36, RPL23AP41, RPL23AP42, RPL23AP43,
RPL23AP48, RPL23AP5, RPL23AP50, RPL23AP51, RPL23AP52, RPL23AP55, RPL23AP56, RPL23AP57, RPL23AP61, RPL23AP66, RPL23AP7, RPL23AP72, RPL23AP74, RPL23AP75, RPL23AP77, RPL23AP79, RPL23AP8, RPL23AP80, RPL23AP81, RPL23AP82, RPL23AP85, RPL23AP89, RPL23AP90, RPL23AP91, RPL23AP92,
RPL23P4, RPL23P5, RPL23P6, RPL23P7, RPL24, RPL24P2, RPL24P4, RPL24P5, RPL24P6, RPL24P7, RPL24P8, RPL26, RPL26L1, RPL26L1-AS1, RPL26P10, RPL26P11, RPL26P12, RPL26P16, RPL26P2, RPL26P20, RPL26P26, RPL26P28, RPL26P29, RPL26P3, RPL26P32,
RPL26P34, RPL26P8, RPL27, RPL27A, RPL27AP2, RPL27AP3, RPL27AP5, RPL27AP6, RPL27AP7, RPL27P10, RPL27P11, RPL27P12, RPL27P3, RPL27P4, RPL27P6, RPL27P7, RPL27P8, RPL27P9, RPL28, RPL28P2, RPL28P5, RPL29, RPL29P1, RPL29P34, RPL29P35,
RPL3, RPL30, RPL30P1, RPL30P16, RPL30P9, RPL31, RPL31P11, RPL31P13, RPL31P16, RPL31P17, RPL31P18, RPL31P2, RPL31P21, RPL31P22, RPL31P23, RPL31P24, RPL31P25, RPL31P27, RPL31P28, RPL31P29, RPL31P30, RPL31P33, RPL31P34, RPL31P36, RPL31P38,
RPL31P4, RPL31P41, RPL31P43, RPL31P46, RPL31P49, RPL31P50, RPL31P51, RPL31P52, RPL31P6, RPL31P60, RPL31P7, RPL31P8, RPL31P9, RPL32, RPL32P1, RPL32P13, RPL32P14, RPL32P19, RPL32P20, RPL32P22, RPL32P23, RPL32P27, RPL32P29, RPL32P3, RPL32P30,
RPL32P32, RPL32P37, RPL32P4, RPL32P7, RPL34, RPL34-DT, RPL34P1, RPL34P11, RPL34P12, RPL34P13, RPL34P16, RPL34P17, RPL34P18, RPL34P21, RPL34P22, RPL34P23, RPL34P24, RPL34P26, RPL34P27, RPL34P28, RPL34P29, RPL34P3, RPL34P31, RPL34P6, RPL34P8,
RPL35, RPL35A, RPL35AP, RPL35AP10, RPL35AP12, RPL35AP15, RPL35AP17, RPL35AP18, RPL35AP29, RPL35AP3, RPL35AP30, RPL35AP37, RPL35AP4, RPL35AP6, RPL35P1, RPL35P10, RPL35P3, RPL35P5, RPL35P9, RPL36, RPL36A, RPL36A-HNRNPH2, RPL36AL, RPL36AP11, RPL36AP14,
RPL36AP17, RPL36AP21, RPL36AP27, RPL36AP34, RPL36AP35, RPL36AP38, RPL36AP41, RPL36AP45, RPL36AP46, RPL36AP47, RPL36AP49, RPL36AP51, RPL36AP52, RPL36P1, RPL36P12, RPL36P15, RPL36P20, RPL36P6, RPL36P7, RPL36P8, RPL37, RPL37A, RPL37A-DT, RPL37AP3, RPL37AP6,
RPL37AP9, RPL37P1, RPL37P11, RPL37P12, RPL37P14, RPL37P15, RPL37P17, RPL37P18, RPL37P19, RPL37P20, RPL37P21, RPL37P24, RPL37P25, RPL37P6, RPL37P7, RPL37P9, RPL38, RPL39, RPL39L, RPL39P28, RPL3L, RPL3P1, RPL3P11, RPL3P13, RPL3P4,
RPL3P7, RPL3P8, RPL3P9, RPL4, RPL41, RPL41P2, RPL4P3, RPL4P4, RPL4P5, RPL4P6, RPL5, RPL5P11, RPL5P12, RPL5P14, RPL5P16, RPL5P18, RPL5P2, RPL5P20, RPL5P24, RPL5P25, RPL5P26, RPL5P28, RPL5P29, RPL5P3, RPL5P30,
RPL5P31, RPL5P33, RPL5P5, RPL5P6, RPL5P7, RPL6, RPL6P1, RPL6P10, RPL6P12, RPL6P15, RPL6P16, RPL6P17, RPL6P18, RPL6P19, RPL6P25, RPL6P27, RPL6P28, RPL6P31, RPL6P4, RPL6P6, RPL7, RPL7A, RPL7AP10, RPL7AP11, RPL7AP12,
RPL7AP13, RPL7AP19, RPL7AP21, RPL7AP22, RPL7AP24, RPL7AP25, RPL7AP26, RPL7AP29, RPL7AP33, RPL7AP34, RPL7AP35, RPL7AP37, RPL7AP4, RPL7AP40, RPL7AP42, RPL7AP44, RPL7AP47, RPL7AP48, RPL7AP5, RPL7AP50, RPL7AP54, RPL7AP6, RPL7AP60, RPL7AP61, RPL7AP67,
RPL7AP7, RPL7AP70, RPL7AP72, RPL7AP74, RPL7AP78, RPL7AP79, RPL7AP8, RPL7AP82, RPL7L1, RPL7L1P12, RPL7L1P16, RPL7L1P2, RPL7L1P21, RPL7L1P8, RPL7P10, RPL7P12, RPL7P16, RPL7P17, RPL7P24, RPL7P25, RPL7P3, RPL7P30, RPL7P35, RPL7P36, RPL7P37,
RPL7P39, RPL7P4, RPL7P43, RPL7P44, RPL7P49, RPL7P5, RPL7P52, RPL7P56, RPL7P6, RPL7P7, RPL8, RPL8P2, RPL8P3, RPL8P4, RPL8P5, RPL9, RPL9P11, RPL9P12, RPL9P14, RPL9P15, RPL9P17, RPL9P19, RPL9P20, RPL9P24, RPL9P25,
RPL9P28, RPL9P30, RPL9P32, RPLP0, RPLP0P10, RPLP0P12, RPLP0P2, RPLP0P4, RPLP0P6, RPLP0P8, RPLP1, RPLP1P10, RPLP1P9, RPLP2, RPLP2P1, RPLP2P4, RPN1, RPN2, RPP14, RPP21, RPP25, RPP25L, RPP30, RPP38, RPP38-DT,
RPP40, RPPH1, RPPH1-2P, RPRD1A, RPRD1B, RPRD2, RPRM, RPRML, RPS10, RPS10-NUDT3, RPS10P11, RPS10P13, RPS10P14, RPS10P2, RPS10P20, RPS10P22, RPS10P26, RPS10P3, RPS10P30, RPS10P31, RPS10P5, RPS10P6, RPS10P8, RPS10P9, RPS11,
RPS11P1, RPS11P4, RPS12, RPS12P12, RPS12P15, RPS12P20, RPS12P25, RPS12P28, RPS12P29, RPS12P6, RPS12P7, RPS12P9, RPS13, RPS13P1, RPS13P3, RPS13P4, RPS13P7, RPS14, RPS14P10, RPS15, RPS15A, RPS15AP11, RPS15AP12, RPS15AP13, RPS15AP16,
RPS15AP17, RPS15AP19, RPS15AP20, RPS15AP21, RPS15AP23, RPS15AP25, RPS15AP26, RPS15AP29, RPS15AP30, RPS15AP34, RPS15AP35, RPS15AP36, RPS15AP4, RPS15AP40, RPS15AP6, RPS15P1, RPS15P2, RPS15P7, RPS15P8, RPS16, RPS16P1, RPS16P2, RPS16P3, RPS16P4, RPS16P6,
RPS16P7, RPS17, RPS17P1, RPS17P10, RPS17P12, RPS17P13, RPS17P17, RPS17P3, RPS17P6, RPS18, RPS18P10, RPS18P12, RPS18P3, RPS18P4, RPS18P5, RPS18P7, RPS19, RPS19BP1, RPS19P1, RPS19P5, RPS19P6, RPS19P7, RPS2, RPS20, RPS20P17,
RPS20P23, RPS20P28, RPS20P29, RPS20P30, RPS20P31, RPS20P33, RPS21, RPS21-DT, RPS21P5, RPS21P7, RPS23, RPS23P1, RPS23P10, RPS23P3, RPS23P5, RPS23P8, RPS24, RPS24P12, RPS24P5, RPS24P6, RPS25, RPS26, RPS26P21, RPS26P23, RPS26P27,
RPS26P30, RPS26P31, RPS26P45, RPS26P48, RPS26P9, RPS27, RPS27A, RPS27AP1, RPS27AP12, RPS27AP18, RPS27AP19, RPS27AP20, RPS27AP4, RPS27AP5, RPS27AP6, RPS27AP8, RPS27AP9, RPS27L, RPS27P18, RPS27P28, RPS27P30, RPS27P5, RPS28, RPS28P2, RPS28P5,
RPS28P8, RPS29, RPS29P10, RPS29P14, RPS29P19, RPS29P20, RPS29P22, RPS29P23, RPS29P25, RPS29P32, RPS29P6, RPS2P1, RPS2P10, RPS2P11, RPS2P13, RPS2P14, RPS2P15, RPS2P16, RPS2P17, RPS2P19, RPS2P20, RPS2P21, RPS2P23, RPS2P3, RPS2P30,
RPS2P31, RPS2P32, RPS2P33, RPS2P34, RPS2P35, RPS2P36, RPS2P37, RPS2P38, RPS2P40, RPS2P42, RPS2P46, RPS2P48, RPS2P49, RPS2P53, RPS2P57, RPS2P6, RPS2P7, RPS3, RPS3A, RPS3AP1, RPS3AP10, RPS3AP11, RPS3AP20, RPS3AP22, RPS3AP23,
RPS3AP24, RPS3AP25, RPS3AP28, RPS3AP29, RPS3AP34, RPS3AP37, RPS3AP38, RPS3AP4, RPS3AP43, RPS3AP46, RPS3AP47, RPS3AP49, RPS3AP54, RPS3AP6, RPS3AP7, RPS3AP9, RPS3P2, RPS3P5, RPS3P6, RPS4X, RPS4XP10, RPS4XP11, RPS4XP12, RPS4XP14, RPS4XP15,
RPS4XP16, RPS4XP18, RPS4XP3, RPS4XP5, RPS4XP6, RPS4XP8, RPS4Y1, RPS4Y1P1, RPS5, RPS5P2, RPS5P5, RPS5P6, RPS5P7, RPS5P8, RPS6, RPS6KA1, RPS6KA2, RPS6KA3, RPS6KA4, RPS6KA5, RPS6KA6, RPS6KB1, RPS6KB2, RPS6KC1, RPS6KL1,
RPS6P1, RPS6P10, RPS6P11, RPS6P16, RPS6P17, RPS6P19, RPS6P21, RPS6P23, RPS6P24, RPS6P25, RPS6P8, RPS6P9, RPS7, RPS7P1, RPS7P10, RPS7P11, RPS7P12, RPS7P3, RPS7P4, RPS7P5, RPS7P7, RPS8, RPS8P1, RPS8P5, RPS8P6,
RPS8P7, RPS8P8, RPS8P9, RPS9, RPS9P4, RPSA, RPSAP1, RPSAP10, RPSAP11, RPSAP13, RPSAP15, RPSAP16, RPSAP17, RPSAP18, RPSAP19, RPSAP2, RPSAP23, RPSAP27, RPSAP31, RPSAP32, RPSAP33, RPSAP38, RPSAP40, RPSAP42, RPSAP45,
RPSAP47, RPSAP48, RPSAP51, RPSAP52, RPSAP54, RPSAP57, RPSAP61, RPSAP62, RPSAP63, RPSAP64, RPSAP70, RPSAP71, RPSAP72, RPSAP73, RPTN, RPTOR, RPUSD1, RPUSD2, RPUSD3, RPUSD4, RRAD, RRAGA, RRAGAP1, RRAGB, RRAGC,
RRAGC-DT, RRAGD, RRAS, RRAS2, RRBP1, RRBP1P1, RREB1, RRH, RRM1, RRM2, RRM2B, RRM2P2, RRN3, RRN3P1, RRN3P3, RRN3P4, RRP1, RRP12, RRP15, RRP1B, RRP36, RRP7A, RRP7BP, RRP8, RRP9,
RRS1, RRS1-DT, RSAD1, RSAD2, RSBN1, RSBN1L, RSF1, RSKR, RSL1D1, RSL24D1, RSPH1, RSPH1-DT, RSPH10B, RSPH14, RSPH3, RSPH4A, RSPH6A, RSPH9, RSPO1, RSPO2, RSPO3, RSPO4, RSPRY1, RSRC1, RSRC2,
RSRP1, RSU1, RTBDN, RTBDN-AS1, RTCA, RTCB, RTEL1, RTEL1-TNFRSF6B, RTF1, RTF2, RTKN, RTKN2, RTL1, RTL10, RTL5, RTL6, RTL8A, RTL8B, RTL8C, RTL9, RTN1, RTN2, RTN3, RTN4, RTN4IP1,
RTN4IP1P1, RTN4R, RTN4RL1, RTN4RL1-AS1, RTN4RL2, RTP1, RTP3, RTP4, RTP5, RTRAF, RTTN, RUBCN, RUBCNL, RUFY1, RUFY1-AS1, RUFY2, RUFY3, RUFY4, RUMY1, RUMY2, RUNDC1, RUNDC3A, RUNDC3B, RUNX1T1, RUNX2,
RUNX3, RUSC1, RUSC1-AS1, RUSC2, RUSF1, RUSF1-DT, RUVBL1, RUVBL1-AS1, RUVBL2, RUVBL2P1, RWDD1, RWDD2A, RWDD2B, RWDD3, RWDD3-DT, RWDD4, RXFP1, RXFP2, RXFP3, RXFP4, RXRA, RXRB, RXRG, RXYLT1, RXYLT1-AS1,
RYK, RYR1, RYR2, RYR3, RYR3-DT, S100A1, S100A10, S100A11, S100A11P5, S100A11P9, S100A12, S100A13, S100A14, S100A15A, S100A16, S100A2, S100A3, S100A4, S100A5, S100A6, S100A7, S100A7A, S100A7P1, S100A8, S100A9,
S100B, S100P, S100PBP, S100Z, S1PR1, S1PR2, S1PR3, S1PR4, S1PR5, SAA1, SAA2, SAA2-SAA4, SAA4, SAAL1, SAC3D1, SACK1A, SACK1A-AS1, SACK1B, SACK1D, SACK1E, SACK1F, SACK1G, SACK1H, SACM1L, SACS,
SACS-AS1, SAE1, SAFB, SAFB2, SAG, SAGE1, SALL1, SALL2, SALL3, SALL4, SALL4P3, SALL4P4, SALL4P5, SALRNA3, SAMD10, SAMD11, SAMD11P1, SAMD12, SAMD13, SAMD14, SAMD15, SAMD3, SAMD4A, SAMD4B, SAMD5,
SAMD7, SAMD8, SAMD9, SAMD9L, SAMHD1, SAMM50, SAMM50P1, SAMMSON, SAMSN1, SAMSN1-AS1, SAMTOR, SANBR, SAP130, SAP18, SAP18P1, SAP18P3, SAP25, SAP30, SAP30-DT, SAP30BP, SAP30BP-AS1, SAP30L, SAP30L-AS1, SAPCD1, SAPCD2

Factor: FOXA1 (forkhead box A1)
